Organism: Candida albicans SC5314
Source: Gene Ontology annotations
Aspect: molecular function
Evidence codes: IBA biological aspect of ancestor; IEA electronic annotation

Genes annotated directly (1):
- VIP1: enables, IEA; IBA

GO term: 5-diphosphoinositol pentakisphosphate 1-kinase activity
Catalysis of the reaction: ATP + 1D-myo-inositol 5-diphosphate pentakisphosphate = ADP + 1D-myo-inositol bisdiphosphate tetrakisphosphate.
Identifier: GO:0033857
Parent terms: is a diphosphoinositol pentakisphosphate kinase activity
